# dihydrofolate

Organism: Homo sapiens
Source: Harmonizome dataset GeneRIF Biological Term Annotations
Set type: biological term
Association: gene-biological term associations from literature-supported statements describing functions of genes
Measurement: association by literature curation

Genes (9):
- ACTG2 (actin gamma 2, smooth muscle)
- TYMS (thymidylate synthetase)
- DHFR (dihydrofolate reductase)
- MTHFR (methylenetetrahydrofolate reductase)
- DHFR2 (dihydrofolate reductase 2)
- MDM2 (MDM2 proto-oncogene)
- BRD2 (bromodomain containing 2)
- SLC19A1 (solute carrier family 19 member 1)
- ACTG1 (actin gamma 1)
